Organism: Rattus norvegicus
Source: PANTHER Pathway, Enrichment Map gene sets
Note: members projected from human orthologs

Genes (113):
Pcdhga3, Pcdha11, Pcdha12, Wnt5a, Pcdhgb2, Pcdh11x, Pcdhgb7, Wnt4, Pcdha7, Pcdhb2, Pcdha3, Cdh8, Pcdhgc3, Pcdh1, Pcdha10, Actb, Cdh18, Pcdhga12, Actg1, Wnt2, Cdh3, Fat3, Cdhr1, Fzd4, Pcdh8,
Pcdha5, Tcf7l2, Wnt6, Wnt9a, Wnt2b, Pcdh7, Wnt10a, Actbl2, Pcdh18, Tcf7l1, Fzd8, Pcdhb3, Wnt7a, Cdh7, Cdh5, Fer, Pcdhb21, Cdh24, Cdh10, Cdh11, Fzd1, Pcdh20, Fstl1, Cdhr2, Pcdha1,
Cdh12, Pcdha6, Fzd5, Pcdhga2, Cdh20, Wnt3, Pcdhga10, Pcdhga8, Pcdhga1, Pcdhac2, Wnt7b, Wnt1, Ctnnd2, Pcdhb10, Fat1, Wnt16, Celsr1, Pcdhga5, Acta1, Cdh13, Cdh23, Cdh19, Actg2, Lef1, Pcdh19,
Pcdhb22, Cdh15, Pcdh9, Ptpn1, Wnt11, Cdh1, Wnt9b, Wnt8b, Pcdhb20, Pcdh10, Pcdhb1, Fzd6, Actr2, Wnt3a, Pcdha13, Pcdhb17, Pcdhga11, Pcdha2, Cdh2, Wnt5b, Cdh6, Cdh16, Actc1, Celsr3, Ctnnd1,
Pcdhb5, Fzd9, Wnt10b, Wnt8a, Fzd2, Fat2, Pcdh12, Pcdhga7, Cdh17, Ctnnb1, Pcdha8, Celsr2, Pcdhb19

Pathway: Cadherin signaling pathway
Identifier: P00012
